GO term: phosphatidylinositol-3,5-bisphosphate binding
Species: Danio rerio
Database: Gene Ontology annotations
Description: Binding to phosphatidylinositol-3,5-bisphosphate, a derivative of phosphatidylinositol in which the inositol ring is phosphorylated at the 3' and 5' positions.
Identifier: GO:0080025
Synonyms: PtdIns(3,5)P2 binding
Parent terms: is a phosphatidylinositol phosphate binding; is a phosphatidylinositol bisphosphate binding
Aspect: molecular function
Evidence codes: IBA biological aspect of ancestor; IEA electronic annotation; ISS sequence or structural similarity

Genes annotated directly (8):
- clvs2 (clavesin 2): enables, ISS
- phlda3 (pleckstrin homology-like domain, family A, member 3): enables, ISS
- rag2 (recombination activating gene 2): enables, ISS
- sestd1 (SEC14 and spectrin domains 1): enables, IBA
- snx14 (sorting nexin 14): enables, IEA; ISS
- wdr45 (WD repeat domain 45): enables, IBA
- wdr45b (WD repeat domain 45B): enables, ISS; IBA
- wipi2 (WD repeat domain, phosphoinositide interacting 2): enables, IBA
